# intellectual developmental disorder with poor growth and with or without seizures or ataxia

Organism: Homo sapiens
Source: GenCC gene-disease validity submissions

Genes (1):
- ABCA2 (ATP binding cassette subfamily A member 2): moderate (autosomal recessive, Ambry Genetics); strong (autosomal recessive, Labcorp Genetics (formerly Invitae)) PMID:17060448 PMID:17488728; moderate (autosomal recessive, G2P) PMID:29302074 PMID:30237576; strong (autosomal recessive, PanelApp Australia) PMID:29302074 PMID:30237576

Identifier: MONDO:0032930
